Organism: Homo sapiens
Source: CellMarker 2.0
Tissue: Undefined
Condition: Breast Cancer

Marker genes (2):
- ENG (endoglin): experiment (PMID 26191205)
- THY1 (Thy-1 cell surface antigen): reported as CD90; experiment (PMID 26191205)

Cell type: Mesenchymal stem cell, Undefined, Breast Cancer
Cell Ontology: CL:0000134
Papers: Isolation and characterization of CD105+/CD90+ subpopulation in breast cancer MDA-MB-231 cell line. International journal of clinical and experimental pathology 2015 (PMID 26191205)
